Term: telencephalon
Species: Homo sapiens
Database: TISSUES (Jensen lab), knowledge channel; confidence from 1 to 5
Description: An enlarged anterior or upper part of the brain; especially: the expanded anterior portion of the brain that in higher mammals overlies the rest of the brain, consists of cerebral hemispheres and connecting structures, and is considered to be the seat of conscious mental processes.
Identifier: BTO:0000239
Parent terms: part of forebrain
Child terms with annotated genes: cerebral hemisphere (1545); avian pallium (616)
Aspect: BrendaTissueOBO

Genes annotated directly: confidence 4, UniProtKB-RC (1547):
AAGAB, AARSD1, ABCB8, ABCF3, ABCG2, ABCG4, ABHD13, ABHD5, ABLIM2, ABR, ABTB3, ACAP3, ACAT2, ACES_HUMAN, ACLY, ACOT7, ACP1, ACP7, ACSF2, ACTR3B, ACTR8, ACVR2A, ADAR, ADCY2, ADCY3,
ADCYAP1R1, ADD1, ADGRA2, ADGRV1, ADH4, ADIPOR2, ADM, ADORA1, ADORA2A, ADRA1A, ADRA1D, AFDN, AFTPH, AGBL4, AGPAT5, AGTPBP1, AHCYL2, AIDA, AIF1L, AIFM2, AIFM3, AKAIN1, AKAP13, AKAP6, AKAP7,
AKAP8L, AKR1B1, ALDH18A1, ALDH1L1, ALDH4A1, ALDH6A1, ALDH7A1, ALPL, AMIGO1, AMZ2, ANAPC4, ANGPT2, ANK3, ANKRD28, ANKRD34A, ANKS1B, ANO10, ANO3, ANXA6, AP1S1, AP3B2, AP3S2, APBB1, APP, ARAP3,
ARB2A, ARFGAP2, ARG2, ARHGAP21, ARHGAP33, ARHGAP36, ARHGAP44, ARHGDIA, ARHGEF28, ARHGEF3, ARHGEF33, ARHGEF7, ARHGEF9, ARID4B, ARL13B, ARL8A, ARL8B, ARMC6, ARNT2, ARPP19, ARPP21, ASB8, ASIC2, ASMT, ASPH,
ASPHD2, ASRGL1, ASTE1, ATAD3C, ATG13, ATG14, ATG2A, ATIC, ATOH8, ATOSB, ATP10B, ATP13A2, ATP13A4, ATP2B1, ATP2B2, ATP5MC3, ATP6AP2, ATP6V0A1, ATP6V1A, ATP6V1B2, ATP8A2, ATRNL1, ATXN10, ATXN2L, ATXN7L3,
AZIN2, B3GALT2, BACC1, BAIAP3, BASP1, BBS10, BCAN, BCAS1, BCKDHB, BCLAF3, BCOR, BCORL1, BEGAIN, BEST1, BLMH, BLTP1, BLTP2, BMP8B, BMPER, BMPR2, BRF1, BRF2, BRINP3, BRIX1, BRK1,
BRSK2, BTBD10, BTBD7, BTD, BTN2A2, BTN3A1, BUD13, C14orf132, C1orf35, C1QTNF3, C1QTNF8, C1QTNF9, C1QTNF9B, C2CD4C, C2CD5, C9orf72, CA10, CACNA1A, CACNA1C, CACNA1E, CACNB1, CACNB4, CACNG3, CACNG4, CACNG5,
CADM2, CADM4, CADPS, CALB1, CALCR, CALD1, CAMKK1, CAMKK2, CAMTA2, CANT1, CAP2, CAPN15, CAPN5, CAPZA2, CARM1, CARNS1, CASQ2, CBFA2T2, CBR1, CCAR2, CCDC126, CCDC167, CCDC3, CCDC77, CCDC88A,
CCKBR, CCN3, CCNL2, CCNO, CCSER2, CCT2, CD164, CD47, CD55, CD99L2, CDC42, CDC50A, CDH1, CDH12, CDH4, CDIP1, CDK18, CDK5R2, CDK5RAP2, CDKL2, CELF6, CENPN, CEP44, CES4A, CES5A,
CFAP52, CFAP91, CFC1, CFC1B, CFLAR, CGN, CHCHD7, CHD6, CHIC1, CHID1, CHML, CHMP3, CHMP5, CHN1, CHN2, CHP2, CHRFAM7A, CHRNA4, CHRNA6, CHRNA7, CHRNB2, CHRNB3, CINP, CISD3, CKB,
CKMT1A, CKMT1B, CLCN6, CLDND1, CLEC18A, CLIC6, CLK1, CLNS1A, CLSTN1, CLTA, CMKLR2, CMSS1, CMTM8, CNIH4, CNN3, CNNM1, CNNM3, CNOT12, CNPY3, CNR1, CNTN1, COMMD1, COPB1, COPS3, COPS8,
COPZ1, COQ10B, COQ6, CORO2B, COX10, COX4I1, COX7A2, CPE, CPEB4, CPED1, CPNE8, CPT1C, CREBZF, CREG2, CRELD1, CRHBP, CRHR1, CRHR2, CRTC1, CSAD, CSTPP1, CTC1, CTNNA1, CTNNA2, CTNNB1,
CTXN2, CUL9, CWF19L1, CX3CR1, CYB561, CYB5D2, CYCS, CYFIP2, CYP26B1, CYP2D6, CYP2J2, CYP46A1, CYP7B1, D2HGDH, DAOA, DAPK1, DBNDD1, DCLK1, DCLK2, DCTN6, DCUN1D1, DDB1, DDI2, DDOST, DDX17,
DDX23, DDX3X, DDX41, DEAF1, DENND1A, DENND5A, DEPDC4, DGCR6L, DGKH, DHRS11, DHX29, DKFZP761J1410, DKK3, DLD, DMAC2L, DMD, DMTN, DNAAF1, DNAAF4, DNAAF5, DNAH6, DNAH7, DNAJA1, DNAJA2, DNAJA3,
DNAJC24, DNAJC5, DNALI1, DNER, DNM1L, DOP1A, DPF1, DPP10, DPP6, DPYSL5, DRC1, DRC11, DRC8, DRD2, DRD5, DST, DTNA, DYNLT3, E5RGE8_HUMAN, E7EPS1_HUMAN, E9PPC7_HUMAN, ECEL1, ECPAS, EEF1A2, EEF1E1,
EFNB3, EFS, EGLN1, EHD3, EHHADH, EIF2AK1, EIF3F, EIF5A, ELAC2, ELAVL3, ELK1, ELMOD1, ELOA, ELOVL7, ELP1, ELP3, ELP5, EMC1, EMC7, EML2, EML4, EMX2, ENC1, ENKUR, ENO2,
ENTPD5, ENTPD6, ENTREP2, ENTREP3, ENY2, EOGT, EPB41L1, EPHA4, EPHX1, EPOR, EPS8L2, ERBB3, ERCC6L2, ERMARD, ERMP1, ETNPPL, ETV3L, ETV4, EVA1C, EVI2A, EVL, EXD1, EXD2, EXOG, EXT2,
EXTL2, EYA3, EZH1, F8, FAAP20, FABP3, FAIM2, FAM107B, FAM169A, FAM171B, FAM20B, FAM234A, FAM234B, FAM3A, FARS2, FARSB, FAXDC2, FBXL4, FBXL5, FBXW11, FDFT1, FDXR, FGD6, FGF12, FICD,
FIP1L1, FLI1, FLII, FLRT1, FLYWCH1, FMNL2, FN1, FOLH1, FOXJ3, FOXP2, FOXRED1, FRA10AC1, FRAS1, FRMD4A, FRMPD2, FRMPD4, FRS2, FUT8, FXYD6, FYRD1, FYTTD1, GABARAP, GABARAPL2, GABBR2, GABRA2,
GABRA4, GABRG1, GABRG2, GAL3ST4, GALNT11, GALNT17, GALNT2, GALR2, GAP43, GAPT, GARNL3, GARS1, GBGT1, GCA, GCLC, GDPD2, GEM, GEN1, GFRA1, GFRA3, GIN1, GJB1, GJB6, GJC2, GJC3,
GK5, GLRB, GLTP, GLUD1, GM2A, GMFB, GNA12, GNA13, GNA14, GNAQ, GNE, GNG3, GNG7, GNPDA2, GOLT1B, GON4L, GOT2, GPBP1, GPI, GPR12, GPR155, GPR17, GPR183, GPR61, GPR85,
GPT2, GRAMD2A, GRIA1, GRIA3, GRID1, GRIK4, GRIK5, GRIN1, GRK1, GRM2, GSDME, GSKIP, GSN, GSS, GSTK1, GSTM5, GTF2H1, GTF3C3, GTPBP10, GTPBP8, H2BC11, H2BC18, H3BMM0_HUMAN, H3BQ75_HUMAN, H3C1,
H3C10, H3C11, H3C12, H3C2, H3C3, H3C4, H3C6, H3C7, H3C8, HAAO, HACE1, HADHA, HAP1, HARS1, HAUS8, HAX1, HBS1L, HCFC2, HCK, HDAC10, HDX, HEATR5B, HEBP1, HECTD2, HERC3,
HERC6, HHAT, HIPK2, HLA-B, HLF, HM13, HMBOX1, HMGN3, HMGN4, HOGA1, HOMER1, HOMER2, HOXA10, HOXD1, HPCA, HPCAL4, HPGDS, HS3ST5, HS6ST1, HS6ST2, HS6ST3, HSDL2, HSP90AB1, HSPA13, HSPBP1,
HTR2C, HTR3A, HTR4, HTR6, HTT, HYDIN, I3L0M8_HUMAN, ICE1, ID2, ID3, IDH2, IDH3A, IFI16, IFIT5, IFNGR1, IFRD1, IFT22, IL13RA1, IL34, IMP4, IMPA1, ING2, ING5, INPPL1, INTS3,
INTU, IPCEF1, IPO9, ITGA3, ITGA6, ITIH5, ITM2C, ITPKB, IWS1, JADE1, JAKMIP1, JAZF1, JMJD1C, JMY, KALRN, KCNA1, KCNAB1, KCNAB2, KCNB1, KCNC2, KCND2, KCND3, KCNE4, KCNH2, KCNH6,
KCNIP3, KCNIP4, KCNJ1, KCNJ13, KCNJ4, KCNJ6, KCNK4, KCNMA1, KCNN2, KCNQ2, KCNT1, KCTD1, KCTD13, KCTD18, KDM2B, KDSR, KIAA0319L, KIF13B, KIF16B, KIF19, KIF1A, KIF1B, KIF1C, KIF21A, KIF22,
KIF5A, KIF6, KITLG, KL, KLC4, KLF10, KLF3, KLF4, KLHDC1, KLHL2, KLHL21, KLHL9, KLK11, KLK7, KLK8, KNDC1, KRABD1, L3MBTL2, LAMP5, LANCL3, LARP6, LARS1, LCP1, LDLR, LDLRAD2,
LEF1, LGALS8, LGI3, LHFPL1, LHFPL5, LHFPL6, LHX2, LHX6, LIN7A, LINC03122, LINGO1, LMBR1, LMBRD1, LMCD1, LMNA, LMO3, LONRF2, LOXL1, LPAR1, LPAR6, LPCAT1, LPIN1, LRGUK, LRP2BP, LRPPRC,
LRRC49, LRRC4B, LRRC4C, LRRC57, LRRC7, LRRC70, LRRN3, LRTM2, LSM1, LSR, LYPD1, LYPD6, LZTS2, MAD1L1, MAML2, MAMLD1, MAP1LC3A, MAP1S, MAP3K5, MAP7, MAP7D1, MAP9, MAPK10, MAPK9, MAPKAP1,
MAPRE2, MAT2B, MB21D2, MBD6, MBP, MC4R, MCAT, MCF2L, MDH1, ME3, MECR, MED15, MED21, MEF2A, MEGF9, MEIS3, METTL18, METTL24, MFAP3L, MFRP, MFSD6, MFSD8, MIB1, MICALL2, MISO1,
MITD1, MKKS, MLANA, MLC1, MLH1, MMGT1, MOG, MOGS, MON2, MOSPD2, MPDZ, MPP1, MPP2, MPP7, MRAP2, MRAS, MRFAP1, MRFAP1L1, MRO, MRPL10, MRPL11, MRPL50, MRPS25, MRTFB, MSL3,
MSMO1, MSTO1, MTCH2, MTHFD1, MTHFR, MTHFS, MTMR7, MTMR9, MTNR1A, MTREX, MTRF1, MTURN, MXI1, MYBBP1A, MYBPC1, MYCT1, MYH11, MYLK, MYO16, MYO18A, MYO1H, MYRIP, MYZAP, N4BP3, NALF1,
NAP1L6P, NAPB, NARS1, NCEH1, NCKIPSD, NCOA7, NCOR2, NDEL1, NDNF, NDOR1, NDRG2, NDRG4, NDST3, NDUFAF4, NDUFS1, NDUFS3, NECAB2, NEGR1, NEIL2, NEK4, NEK6, NELL1, NELL2, NEMP1, NEUROD6,
NFASC, NFIB, NFIC, NFKB1, NGLY1, NIM1K, NIPA1, NISCH, NKPD1, NKX6-2, NLK, NME7, NME9, NMNAT3, NMRK1, NODAL, NOG, NOL3, NOL9, NOS3, NOTO, NOVA1, NPAT, NPEPL1, NPNT,
NPTX1, NPY2R, NPY5R, NQO1, NR1D2, NR2E1, NRCAM, NRG1, NRGN, NRIP2, NSD2, NT5C2, NT5C3A, NT5DC1, NT5M, NTRK2, NUAK1, NUDT12, NUDT3, NUP153, NUP93, NWD1, NXPE3, NYAP1, OAT,
OLA1, OLFM3, OLIG2, OLR1, OMA1, OPALIN, OPCML, OPN4, OPRD1, OR13A1, OR2S2, OR7A5, ORC4, OSBPL8, OTUD5, OTUD6B, P2RY13, P4HTM, PABPC5, PACS2, PACSIN1, PAFAH1B1, PAK6, PALM2AKAP2, PAPLN,
PAQR6, PARG, PARP3, PARP9, PARS2, PCCB, PCDH10, PCDH17, PCDH19, PCDH20, PCDH9, PCMT1, PCNP, PCNX4, PCP4, PCSK2, PCYT1B, PDE2A, PDE4B, PDE4C, PDE4DIP, PDE6B, PDE8A, PDE8B, PDHB,
PDIA2, PDIA6, PDP1, PDPR, PDYN, PEG3, PELI3, PER1, PEX1, PEX10, PEX5L, PGPEP1, PHACTR1, PHACTR3, PHC3, PHF14, PHF2, PHF24, PHF6, PHIP, PHKA2, PHLPP2, PHYHD1, PHYHIPL, PI4K2A,
PI4KA, PIAS1, PIGH, PIGT, PIP4K2A, PIP4P1, PIP5K1A, PIRT, PITPNM3, PKD1L2, PKIB, PKN1, PKP4, PLA2G4C, PLAAT3, PLCD1, PLCD3, PLD5, PLD6, PLEKHA5, PLEKHB1, PLEKHH1, PLEKHM3, PLLP, PLPPR3,
PLS3, PLXNA4, PLXNB3, PMS2, PNKD, PNMA5, PNPLA4, PNPLA5, PNPLA8, POLR2M, POLR3G, PON2, PORCN, PPFIA2, PPIA, PPIH, PPIL2, PPIL4, PPM1F, PPM1K, PPME1, PPP2R2B, PPP2R5A, PPP2R5C, PPP2R5D,
PPP3CA, PPP4R2, PPP4R3B, PRAF2, PRCC, PRDM10, PREX1, PRICKLE4, PRKAR1B, PRKCB, PRKCD, PRKCG, PRKCZ, PRMT6, PRMT9, PRND, PRPF40A, PRPF40B, PRRG1, PRTFDC1, PRUNE1, PSD2, PSD4, PSMC6, PSMD10,
PSMD9, PSTK, PTER, PTGES3, PTGES3L-AARSD1, PTGR1, PTGS1, PTK2B, PTPDC1, PTPN5, PTPN7, PTPRR, PUM1, PWWP3B, PXDC1, PYCR3, Q2LD45_HUMAN, QTRT1, R3HDM1, RAB14, RAB18, RAB24, RAB26, RAB27B, RAB2A,
RAB2B, RAB40B, RAB4A, RAB5A, RAB6B, RAD52, RALB, RALYL, RAN, RANBP10, RANBP2, RAP1B, RAP2A, RAP2C, RAPGEF4, RASD1, RASGEF1A, RASGRF2, RASGRP1, RASGRP2, RASSF8, RBBP6, RBM24, RBM25, RBM26,
RBM4B, RBP7, RCVRN, RDX, REM1, RERG, RFC5, RGL2, RGPD8, RGS14, RGS18, RGS19, RGS3, RGS4, RHOB, RHOBTB3, RHOT1, RHPN2, RIC3, RICTOR, RIPOR1, RLBP1, RMDN3, RNASEK, RNF111,
RNF121, RNF13, RNF170, RNF20, RNF207, RNF208, RNF7, RNPS1, ROM1, RPAIN, RPE65, RPF1, RPH3A, RPL28, RPN1, RPRD1B, RPS6KA5, RPS6KC1, RRAGA, RRAGD, RRAS2, RRM2B, RRN3, RSL1D1, RSPO3,
RTN3, RTP5, RUFY2, RUNDC3A, RXFP1, RXFP3, RXRA, RYR2, S100A1, S1PR1, S1PR3, SAMD9L, SAP18, SARAF, SASS6, SATB1, SBDS, SCAMP5, SCG2, SCN3B, SCNN1D, SCP2, SCRN1, SCRN3, SDCCAG8,
SDHA, SDHC, SEC22C, SEC23A, SEC31A, SEL1L3, SEMA4F, SEMA5B, SEMA7A, SEPTIN2, SEPTIN3, SEPTIN4, SERINC1, SERPINA3, SERPINE2, SERPINI1, SERTAD2, SERTAD4, SESN2, SETD2, SETD3, SETDB2, SETX, SF1, SG223_HUMAN,
SGCE, SGIP1, SGK1, SGSM3, SH2D5, SH3BP5L, SH3D19, SH3TC2, SHANK1, SHISA5, SHISA6, SHOC2, SHPRH, SIAE, SIAH3, SIRPB1, SIRT5, SKAP2, SLC13A3, SLC14A1, SLC16A12, SLC16A14, SLC16A3, SLC16A4, SLC17A7,
SLC18A2, SLC18B1, SLC1A1, SLC1A2, SLC1A3, SLC1A4, SLC22A1, SLC22A15, SLC25A12, SLC25A23, SLC25A29, SLC25A34, SLC25A48, SLC26A4, SLC2A3, SLC30A3, SLC30A8, SLC35D3, SLC35E3, SLC35F1, SLC35F3, SLC37A3, SLC39A12, SLC39A14, SLC3A1,
SLC43A2, SLC44A2, SLC4A10, SLC4A2, SLC4A3, SLC4A8, SLC5A11, SLC60A1, SLC6A12, SLC6A17, SLC6A7, SLC6A8, SLC7A10, SLC7A8, SLC9D1, SLCO1C1, SLCO2B1, SLCO4A1, SLF1, SLITRK1, SLITRK3, SMARCE1, SMC6, SMIM8, SMN1,
SMN2, SMOC1, SMOX, SNAP25, SNN, SNRPF, SNRPG, SNTG1, SNX14, SNX32, SOD2, SORD, SOX14, SPAG16, SPAG6, SPHKAP, SPIDR, SPIN1, SPIN3, SPOCK1, SPOCK2, SPOCK3, SPP1, SPRY2, SQSTM1,
SRD5A1, SRP9, SRPRA, SRSF2, STEAP1B, STIM2, STK25, STKLD1, STMN4, STOML1, STOX1, STRIP1, STT3A, STUM, STXBP1, STXBP6, STYK1, SUCLG2, SULT1A1, SULT4A1, SUMO1, SUMO3, SUN1, SUSD1, SVOP,
SYBU, SYN1, SYNDIG1, SYNGR3, SYNPR, SYP, SYT1, SYT11, SYT16, SYT3, SYT5, SYVN1, TACO1, TAF11, TAF13, TAF1B, TAF6, TAFA1, TAFA2, TAFA5, TAMM41, TANGO2, TARDBP, TAS2R1, TAX1BP1,
TBC1D1, TBC1D2, TBCEL, TCAIM, TCF4, TDRD5, TDRD7, TENM2, TEPSIN, TESPA1, TFE3, TGFB1I1, THAP10, THEMIS, THRA, THY1, TIGD6, TIMM44, TIMM9, TIPE3, TLE5, TLK1, TLR4, TMED10, TMED4,
TMEFF1, TMEM108, TMEM128, TMEM130, TMEM132C, TMEM132D, TMEM144, TMEM158, TMEM165, TMEM185B, TMEM214, TMEM220, TMEM223, TMEM255A, TMEM273, TMEM41B, TMEM47, TMEM67, TMIE, TMTC1, TMTC3, TMX1, TNFAIP1, TNK2, TNRC6B,
TNS3, TOB1, TOR1A, TOR1B, TOX2, TP53BP2, TPD52, TPGS2, TPK1, TPM1, TPP1, TPRG1L, TRAF1, TRAF5, TRAFD1, TRH, TRMT10B, TRPM3, TSC2, TSC22D1, TSFM, TSNAX, TSPAN14, TSPAN7, TSPYL2,
TSSK1B, TTC8, TTR, TTYH2, TUBA8, TUSC2, TVP23A, TYW1, UBA6, UBAP1, UBE2A, UBE2E1, UBE2F, UBE2G1, UBE2J2, UBE2W, UBE4B, UBL3, UBP1, UBQLN2, UCK1, UFL1, UGT2A1, ULK3, UNC5B,
UPK3B, UPRT, UQCRC1, USP12, USP16, USP34, USP39, USP4, USP43, USP45, USP54, UST, UTP11, VAMP7, VASP, VEZT, VMA22, VPS37C, VPS45, VPS8, VWA8, VWC2L, WDFY3, WDR36, WEE1,
WFS1, WNT10B, WNT4, WSB2, WTAP, WWC3, WWTR1, XPC, XPO1, YAF2, YI025_HUMAN, YIPF1, YWHAE, YWHAZ, ZBTB18, ZBTB33, ZBTB42, ZC3H12B, ZC3H12C, ZC3H6, ZCCHC4, ZCCHC9, ZDBF2, ZDHHC8, ZDHHC9,
ZFP62, ZFP82, ZFP90, ZFTRAF1, ZMIZ2, ZMYND11, ZMYND8, ZNF133, ZNF138, ZNF180, ZNF195, ZNF2, ZNF211, ZNF212, ZNF214, ZNF23, ZNF25, ZNF322, ZNF329, ZNF34, ZNF346, ZNF354B, ZNF384, ZNF41, ZNF439,
ZNF442, ZNF48, ZNF506, ZNF540, ZNF569, ZNF584, ZNF600, ZNF611, ZNF618, ZNF620, ZNF621, ZNF649, ZNF658, ZNF662, ZNF664, ZNF708, ZNF710, ZNF721, ZNF839, ZNG1B, ZSCAN1, ZSCAN18
